EGR3 (early growth response 3)
Homo sapiens, ChEA3 tissue library, osteoblast

Content: genes co-expressed with the factor in samples of this tissue

Co-expressed genes (300):
RPS4XP3, PABPC1P9, EGR1, CALM2P2, TXNP4, HNRNPA1P49, KRTAP1-1, SH2D4A, HMGB3P7, PRDM16, NHS, RP11-193H5.8, ENG, MAPK1IP1L, ABI2, CYTIP, P2RY6, STIM2, RP3-399J4.1, LRRC71, TBC1D3D, CYP3A4, CNTD1, AC037482.2, RPS4XP8,
KRTAP2-5P, AC104843.3, R3HDM1, TLR5, TMT1B, EBF3, TIMCCP1, TAB3, ATP6V1B1, CCNJP1, IFNA2, NR4A1, RP11-349G13.1, MASP2, SPTLC1P1, MTND5P11, FCF1P3, TCF7, RP11-119H12.3, RP11-526I8.2, NIFKP7, ANXA2P3, SIK3, MET, ASTL,
CTD-3074O7.7, RP13-278H16.2, AC104634.3, RPS4XP20, RP11-1012A1.4, RPS17P5, MBD2, TULP3P1, MTATP6P29, NR4A2, RPL36AP15, GABRE, BCRP5, RWDD4P2, AC007394.3, RPRD2, CKS1BP3, CTB-63M22.1, RPL3P4, FBXO11, RPL6P27, RPS26P34, MTCO1P22, PPP1R14BP3, CA6,
ASNSP4, HMGN2P23, RP11-481E4.1, EEF1A1P5, SKINT1L, CBX1P3, RP11-681N23.1, RHOT1P3, RP11-644F5.10, RP11-51F16.8, RPSAP75, RPL18AP3, C5, ITGB1P1, HMGN2P3, RP11-402P6.12, RP11-444C12.1, AC243587.1, HMGN2P5, SNRPFP1, RPL23AP64, AC006486.9, RP11-713H12.1, PABPC1, TXNP5,
RP1-206D15.5, LDB2, RPL5P28, XX-CR54.1, RP11-712L6.8, FCHSD2, RP11-212D19.4, TERF1P4, MTND2P9, RP11-269C4.1, RBMX2P1, RP11-204K16.1, RP3-437C15.1, RP1-15D7.1, GAPDHP28, RPL7P31, GS1-184P14.2, RTN4RL1, BACE1, RDH5, RPL30P4, EEF1A1P25, RPGRIP1L, AC079922.2, SNRPEP4,
KMT2E, KCTD12, WNK1, RP3-406A7.5, FDX1P1, PHLPP2, ATP5MGP2, NR4A3, RP11-796G6.1, IFT57, LGR4, RPS4XP13, CDRT4, RP11-255I10.1, MTND4LP30, RP3-507I15.1, CTC-512J14.7, CXCL16, AC009302.2, NKX2-2, AKR1C4, RP11-267M23.7, RP3-347M6.2, RP11-761N21.2, TJP1,
RP11-386G11.11, SCAF8, YLPM1, OCSTAMP, CDK5RAP2, FNBP4, SCN3A, EEF1A1P16, ATP6V1G2, GAPDHP70, RPL36AP39, CHAMP1, RP11-436H11.1, MTND5P12, FLG, RP3-418A9.3, MTND1P15, RP11-536L3.4, TBC1D3I, PRR16, RP11-104D3.2, PABPC4, ITGB7, LUC7L2, KCNK2,
RPS20P24, RP11-85G20.2, MBNL2, ZMYND15, SLC9A5, CTBP2P5, MBOAT2, NUB1, AC008074.1, EVX1, TPM3P3, KRTAP4-8, CUL4B, AC024592.12, RP11-345P4.6, BTBD8, RBBP6, TAF1, QPCT, ASB14, RANBP9, RP11-667M19.9, SREK1, GSTA6P, RP11-430C1.2,
CTD-2244C20.1, CTD-2089O24.2, RP11-589M4.2, DUTP6, LRRTM1, AOC1, LDHAP4, KRTAP1-5, EIF4HP1, CLIC4, TCEA1P2, DOCK5, CACNA2D1, NPIPB11, PPP4R3B, RPL23AP91, RP11-390G14.1, RPS20P2, XCL1, NPM1P31, RP11-166B2.1, RP13-235E23.1, RP5-1155K23.4, R3HDM2, RBMY2FP,
KRT14, EEF1A1P2, SRRM1, KRT18P10, RP5-1061H20.3, CCN1, RP1-300I2.2, RP11-231C14.4, RP11-613F22.6, PRKAA1, HMGN2P7, SFPQP1, ATXN7, COLEC12, KRT18P23, CTSO, SIDT2, MTCO1P18, IQCK, RP11-536C10.26, HNRNPH2, LRRC73, RP3-389A20.5, SNRPEP5, SMC5,
CREB3L2, RBM26, RPS16P9, RGN, SECISBP2, RPL23AP59, DHX9P1, BCKDHB, NFIX, HAPLN1, THAP12P3, FAM169BP, ALG13, BCL3, ACTBP1, IKZF5, RP11-334L9.1, GSTA2, CRYZP1, PLEKHG4, PTPN18, RPL7P56, RP11-193H5.2, RP11-413E6.2, NBR1,
NCBP3, NMT2, CCDC80, NPIPA7, ZC3H14, USP48, EIF3IP1, KIF3A, YY1AP1, VPS36, AC004556.1, NME9, RP1-179P9.3, CILK1, SERTAD2, RSL24D1P2, HEG1, RP11-335G20.7, PRP4K, SMPD1, NAALADL2, SAV1, HNRNPA1P42, ZNF883, MID1
